labetalol
Homo sapiens, DrugCentral

Targets (9):
- ADRB1 (adrenoceptor beta 1): antagonist; mechanism of action; pKi 8.234; gpcr
- ADRB2 (adrenoceptor beta 2): antagonist; mechanism of action; pKi 7.959; gpcr
- HTR1A (5-hydroxytryptamine receptor 1A): pKi 6.648; gpcr
- SLC6A3 (solute carrier family 6 member 3): pKi 5.894; transporter
- ADRA1D (adrenoceptor alpha 1D): antagonist; pKi 7.638; gpcr
- CYP2D6 (cytochrome P450 family 2 subfamily D member 6 (gene/pseudogene)): pIC50 6.097; enzyme
- HTR2B (5-hydroxytryptamine receptor 2B): pKi 5.714; gpcr
- SIGMAR1 (sigma receptor chaperone 1): pKi 6.117; membrane receptor
- SLC6A2 (solute carrier family 6 member 2): pKi 5.478; transporter
